# hsa-miR-943

Organism: Homo sapiens
Source: Harmonizome dataset MiRTarBase microRNA Targets
Set type: microRNA
Association: target gene-microRNA associations from low-throughput or high-throughput microRNA targeting studies
Measurement: association by data aggregation

microRNA 943. microRNAs (miRNAs) are short (20-24 nt) non-coding RNAs that are involved in post-transcriptional regulation of gene expression in multicellular organisms by affecting both the stability and translation of mRNAs. miRNAs are transcribed by RNA polymerase II as part of capped and polyadenylated primary transcripts (pri-miRNAs) that can be either protein-coding or non-coding. The primary transcript is cleaved by the Drosha ribonuclease III enzyme to produce an approximately 70-nt stem-loop precursor miRNA (pre-miRNA), which is further cleaved by the cytoplasmic Dicer ribonuclease to generate the mature miRNA and antisense miRNA star (miRNA*) products. The mature miRNA is incorporated into a RNA-induced silencing complex (RISC), which recognizes target mRNAs through imperfect base pairing with the miRNA and most commonly results in translational inhibition or destabilization of the target mRNA. The RefSeq represents the predicted microRNA stem-loop. [provided by RefSeq, Sep 2009] (NCBI Entrez Gene Database, 100126332)

Genes (1):
RAD1

Link: http://mirtarbase.mbc.nctu.edu.tw/php/detail.php?mirtid=MIRT036556
